gastrointestinal stromal tumor
Drosophila melanogaster, Alliance of Genome Resources disease annotations

All tumors in the GASTROINTESTINAL TRACT arising from mesenchymal cells (MESODERM) except those of smooth muscle cells (LEIOMYOMA) or Schwann cells (SCHWANNOMA).

Identifier: DOID:9253
Synonyms: GANT; gastrointestinal stromal neoplasm; gastrointestinal stromal neoplasms; Gastrointestinal Stromal Sarcoma; gastrointestinal stromal tumors; gastrointestinal stromal tumour
Parent terms: is a gastrointestinal system cancer; is a Connective Tissue Neoplasms; is a Gastrointestinal Neoplasms
Child terms with annotated genes: Carney-Stratakis syndrome (5)
Evidence codes: IEA electronic annotation

Associated genes (16):
- CG7546 (uncharacterized protein): marker via orthology, IEA based on BAG6 (Hsa)
- hh (hedgehog): marker via orthology, IEA based on SHH (Hsa)
- Mer (Merlin): implicated via orthology, IEA based on NF2 (Hsa)
- Oatp33Ea (Organic anion transporting polypeptide 33Ea): implicated via orthology, IEA based on SLCO1B3 (Hsa)
- Oatp58Da (Organic anion transporting polypeptide 58Da): implicated via orthology, IEA based on SLCO1B3 (Hsa)
- Oatp58Db (Organic anion transporting polypeptide 58Db): implicated via orthology, IEA based on SLCO1B3 (Hsa)
- Oatp58Dc (Organic anion transporting polypeptide 58Dc): implicated via orthology, IEA based on SLCO1B3 (Hsa)
- Pvr (PDGF- and VEGF-receptor related): implicated via orthology, IEA based on KIT (Hsa); IEA based on CSF1R (Hsa), KIT (Hsa)
- Raf (Raf oncogene): implicated via orthology, IEA based on Braf (Mmu)
- SdhA (Succinate dehydrogenase, subunit A (flavoprotein)): implicated via orthology, IEA based on SDH1 (Sce)
- SdhB (Succinate dehydrogenase, subunit B (iron-sulfur)): implicated via orthology, IEA based on SDHB (Hsa)
- SdhBL (Succinate dehydrogenase, subunit B (iron-sulfur)-like): implicated via orthology, IEA based on SDHB (Hsa)
- SdhC (Succinate dehydrogenase, subunit C): implicated via orthology, IEA based on SDHC (Hsa)
- SdhCL (Succinate dehydrogenase, subunit C-like): implicated via orthology, IEA based on SDHC (Hsa)
- Set2 (SET domain containing 2): implicated via orthology, IEA based on SETD2 (Hsa)
- Stim (Stromal interaction molecule): implicated via orthology, IEA based on STIM1 (Hsa)

Further genes annotated to more specific terms (1):
SdhD
